# negative regulation of T-helper 1 cell activation

Organism: Homo sapiens
Source: Gene Ontology annotations
Aspect: biological process
Evidence codes: IDA direct assay

Any process that stops, prevents or reduces the frequency, rate or extent of T-helper 1 cell activation.

Genes annotated directly (1):
- XCL1 (X-C motif chemokine ligand 1): involved in, IDA PMID:10887101

Identifier: GO:2000518
Synonyms: negative regulation of Th1 cell activation
Parent terms: is a negative regulation of CD4-positive, alpha-beta T cell activation; is a regulation of T-helper 1 cell activation
Regulates: negatively regulates T-helper 1 cell activation
